# Trafficking: vesicle targeting/fusion: GARP

Organism: Caenorhabditis elegans
Source: WormCat

Genes (5):
vps-50, vps-52, vps-53, vps-51, vps-54
